Gene list: PMC5732738-oncotarget-08-103415-s002.xlsx-MFC-7 DEGs-Genes With Significantly Different Expression Between Parental MCF-7 And GATA3 WT Clones With Adjusted P Value 0 05 GATA3
Species: Homo sapiens
Database: Enrichr library Rummagene transcription factors
Study: PMC5732738
Set type: gene sets mined from supplementary tables of open-access papers
Resource: https://rummagene.com/

Genes (380):
A4GALT, ABCA7, ABCC6, ACACB, ACAT2, ACKR3, ACO1, ACSL3, ACSL4, ACSS3, ACYP2, ADD3, AGR2, AIFM1, AK1, ALCAM, ALDH3B1, ALDH3B2, ALG13, ALKBH3, AMMECR1, ANKRD39, AP1S1, APOBEC3B, APOBEC3D,
APOBEC3F, APOBEC3G, APOBEC3H, APOE, AQP3, ARFGEF3, ARHGAP10, ARL4A, ARMCX3, ARMCX5, ARMCX5-GPRASP2, ARMCX6, ARPC1A, ARSA, ASCL1, ATG4A, ATOSA, ATP11C, ATP5F1A, ATP6V0A4, ATP7B, ATP8B1, B2M, BAG3, BEX3,
BEX4, BNIP3L, C1GALT1C1, C1QTNF9, C1QTNF9B, CA5A, CABYR, CALB2, CALM3, CAMK1, CAT, CCDC117, CCDC136, CCDC28B, CCDC83, CCNA1, CCNG2, CDR2, CENPM, CERK, CERS4, CGN, CHKA, CHP2, CHST12,
CLDN23, CLN3, CMTM3, CNDP2, CNN2, COCH, COX6C, CPE, CPSF4, CRELD2, CSAD, CSRP2, CSTF3, CTDSP1, CTNNA1, CTNNAL1, CTSL, CTSV, CUL4B, CXADR, CXXC1, CYB5A, CYBRD1, CYP27B1, DBN1,
DDHD2, DDR1, DDX46, DEF8, DHRS11, DIAPH2, DSC2, DUSP10, E2F2, E2F5, ECH1, ECHDC3, ECHS1, EEF1D, EHF, EIF2AK2, ELFN2, ENG, ENOX2, ENTREP3, EPN2, ETNK1, EVL, EXO5, EXOSC3,
FADS1, FAM167A, FAM174A, FBXO15, FECH, FKBP1A, FKBP1C, FOXA2, FOXD2, FOXRED2, FUT8, FUT9, FXR1, FXYD6, FXYD6P3, FZD4, GABRA1, GAL, GALE, GALNT18, GATA3, GCHFR, GDPD3, GHITM, GINS2,
GLA, GNG7, GPER1, GPR137, GPRASP2, GPX3, GRAMD4, GRHL2, GTSE1, H2BC5, HAUS1, HBP1, HDHD2, HERC6, HES6, HIBADH, HNRNPH2, HOXC13, HPRT1, HS6ST2, HSCB, HSD17B12, IAH1, IER3IP1, IER5L,
IFIH1, IFIT1, IFIT1B, IFNLR1, IGFBP6, IGFLR1, IRF9, ISL1, JMJD1C, JPH3, KCNK5, KIAA1217, KLHL36, LAMP2, LANCL1, LGALS3BP, LHX2, LIMCH1, LMCD1, LPAR5, LPGAT1, LY6E, MAD2L2, MALT1, MAP4K2,
MAST4, MB, MBD2, MDK, MESP1, MFAP2, MICA, MICB, MIPEP, MMGT1, MOCOS, MOCS1, MORF4L2, MRM2, MSRB2, MT1X, MT2A, MTARC1, MXRA7, MYT1, NARS1, NCAM2, NELL2, NES, NFIA,
NKRF, NR2F2, NTAN1, NUDT1, OAS1, OCRL, ODAD3, OLFML2A, OSBPL5, PACSIN1, PAOX, PAQR8, PARD6A, PARP12, PARP9, PBX3, PCED1B, PCMTD1, PCOLCE, PDCD4, PDE4B, PDZD2, PGRMC1, PHF19, PHYH,
PIGN, PLS3, PLSCR1, PMEL, PNPLA6, PODXL, POF1B, PPP2CB, PPT1, PRAG1, PRKAR1B, PRMT2, PRPS1, PRSS8, PSAT1, PSMD10, PTGES, PWWP3B, RAB18, RAB26, RAB31, RAB32, RBMX2, RBPMS2, REEP2,
RETREG1, RGS10, RGS16, RHOBTB3, RND2, RNF170, ROMO1, RPL36, RPL39, RTL8A, RTL8B, RTL8C, S100A4, SACK1B, SARAF, SCLY, SCNN1G, SCO2, SDK2, SEMA3E, SESN1, SHMT1, SHOC2, SIAH2, SIDT1,
SINHCAF, SLC25A23, SLC25A30, SLC25A43, SLC25A5, SLC30A3, SLC7A2, SLC7A6, SLC7A8, SLC8B1, SMC2, SNN, SNRNP40, SNX8, SOCS3, SORL1, SOWAHC, SP110, SPATS2L, SPDEF, SPEN, SPRED1, ST6GALNAC4, ST8SIA4, STAG2,
STAT1, STBD1, STK31, SUSD1, SYBU, TAP2, TBC1D9, TCEAL1, TCEAL3, TCEAL5, TCIRG1, TENT5A, TIMM8A, TMEM191B, TMEM191C, TMEM45A, TMEM62, TMEM64, TMTC3, TNFRSF18, TNFRSF19, TOMM40, TRIM37, TSC22D3, TTC12,
TTC38, TTC39B, TTC39C, TUBB2B, TUBB3, TWF2, UBAC1, UBE2A, UBE2C, UBE2F, UBXN2A, UHRF1, UPF3B, UQCRC2, UTP14A, UTP14C, VPS4B, VPS54, WDR7, WIPF1, XBP1, YAP1, YWHAH, ZBTB33, ZDHHC6,
ZMIZ1, ZNF185, ZNF250, ZNF280C, ZNF7
